Organism: Homo sapiens
Source: TFLink, small- and large-scale evidence

Targets (882):
AAAS, AAGAB, AARS2, ABCA3, ABCC5, ABCD4, ABHD16A, ABLIM3, ABT1, ACBD4, ACOX3, ACSF3, ACTB, ADAT2, ADGRL1, ADHFE1, ADNP, ADORA2A, ADPGK, ADPRS, AFF1, AGFG1, AIMP1, AKIRIN1, ALDH4A1,
ALG10, ALG10B, ALG2, ALG5, ALKBH3, ALOX12B, ANAPC2, ANAPC7, ANG, ANKMY2, ANKRD13A, ANKRD36, ANKRD36B, ANKRD40, ANKRD46, ANKS6, AP3S2, AP4B1, AP4E1, AP5S1, APC2, API5, ARFGAP3, ARHGAP1, ARHGAP22,
ARHGEF1, ARID1A, ARK2N, ARL4A, ARL6IP6, ARL8B, ARPC4, ARPC4-TTLL3, ARTN, ASAH1, ASB6, ASF1B, ATG13, ATG16L1, ATG16L2, ATP6V0A1, ATP8A1, ATPSCKMT, B4GALT7, BAG3, BANF1, BBS1, BCAS4, BCKDHA, BCL2L1,
BCL6, BCO2, BECN1, BEND3, BEND6, BNIP1, BOD1, BOLA3, BORCS8, BPTF, BRAT1, BRPF1, BRWD1, BUD31, BYSL, BZW1, BZW2, C19orf48P, C1orf52, C1QBP, C1QL4, C20orf203, C6orf62, C8G, CA13,
CAB39, CACNA1H, CACNA2D4, CACTIN, CARINH, CASKIN2, CBL, CBY1, CCBE1, CCDC107, CCDC142, CCDC149, CCDC9, CCT4, CCT5, CD164, CDC16, CDC40, CDC45, CDCA5, CDCA7L, CDIPT, CDK11A, CDK16, CDK5RAP3,
CDKL3, CDO1, CDYL, CELF1, CEMIP, CENPE, CENPN, CENPS, CENPS-CORT, CEP76, CFAP221, CFAP276, CFAP54, CFAP77, CFAP96, CFDP1, CHCT1, CHD9, CHMP3, CHP1, CIMIP5, CIRBP, CITED2, CLDN1, CLDN16,
CLPB, CMC2, CNEP1R1, CNN2, CNNM2, COG8, COIL, COL27A1, COL9A2, COMMD1, COMMD2, COMMD6, COMTD1, COPS4, COPS5, COPS7B, COPS8, COPS9, COXFA4L3, CPEB4, CPED1, CPSF1, CSHL1, CSNK1D, CSNK2A1,
CSPP1, CSTPP1, CUL2, CWC25, CWC27, CXCL12, CYB561D1, CYREN, DAP3, DCLRE1B, DCTN1, DCUN1D3, DDX18, DDX46, DDX47, DDX54, DEF8, DENND6B, DENR, DGAT2, DGKZ, DHX30, DHX33, DHX34, DHX8,
DIAPH1, DISP3, DKK1, DLST, DNAAF10, DNAAF19, DNAAF3, DNAJC14, DNAJC2, DNLZ, DNM2, DOHH, DOP1A, DPCD, DPP8, DPP9, DRG2, DST, DUS1L, DUSP11, DUSP13B, DUT, DYNC1LI2, DZANK1, EARS2,
EED, EEF1D, EFCAB7, EFNA3, EFTUD2, EHD2, EIF1AD, EIF2D, EIF3F, EIF3G, ELAPOR1, ELN, ELOVL2, EMC1, EML1, ENPP3, EP400, EPHB3, ERCC1, ERI2, ERLIN2, ESR2, ETV2, EWSR1, EXD1,
EXD3, EXOC7, EXOSC3, EXOSC5, EXTL3, FAAP20, FAF2, FAM110A, FAM133B, FAM187A, FAM20B, FAM227A, FAM3C, FAM50B, FANCM, FBXO33, FBXO34, FBXW5, FCHO1, FCHSD2, FEM1A, FGF7, FKBP3, FKRP, FLT3LG,
FMNL3, FOS, FRA10AC1, FRAT1, FRAT2, FRS3, FUCA1, FUS, FXN, GATAD1, GCLC, GCLM, GET3, GFI1B, GFM2, GH1, GINS4, GLI1, GNB2, GOLGA3, GORASP2, GOSR1, GPATCH2, GPBP1L1, GPR108,
GRAMD1C, GRIPAP1, GSE1, GSPT1, GSTA4, GSTP1, GTF2H4, GTF3C3, GTF3C5, H2AJ, H3C1, H4C1, HADHA, HADHB, HARBI1, HAUS8, HDAC1, HDAC2, HIC1, HIF1AN, HMGB1, HNRNPDL, HOXA13, HOXA5, HROB,
HSPA6, HTD2, HYAL2, HYCC2, IBA57, IER2, IGFBP3, IGFL4, IL18R1, ILF2, INAVA, INSL6, INTS1, INTS14, IPO9, IQCH, IRGQ, ISY1, ITGB3BP, ITGB5, ITPR1, ITPRIP, KCNAB2, KCNH1, KCNIP2,
KCNT1, KCTD10, KCTD14, KCTD18, KDELR1, KDM1A, KDM3B, KIFC1, KLHL20, KMT2A, KMT5B, KPTN, KRAS, LAMP1, LDLR, LIMCH1, LMAN2, LOC102723971, LPIN3, LRP4, LRPPRC, LRRC37B, LRRC41, LRRC59, LRRC71,
LSM11, LTBP1, LUC7L, LYRM1, MADD, MAIP1, MAML3, MAP3K6, MAP3K7, MAPK1IP1L, MAPKAPK3, MAPKAPK5, MAPT, MARCHF10, MAST1, MAT2A, MBTD1, MBTPS2, MCM3AP, MCM4, MCRIP2, MED16, MED20, MED23, MED4,
MEF2B, METTL15, METTL26, METTL5, MGAT5B, MGRN1, MIA2, MIEN1, MIPEP, MKKS, MKRN2, MND1, MNT, MOK, MPLKIP, MROH8, MRPL1, MRPL13, MRPL38, MRPL39, MRPL46, MRPL48, MRPS11, MRTO4, MTBP,
MTCH1, MTERF1, MTERF3, MTMR14, MYL12A, MYL12B, MYNN, MYO9B, NAPA, NBN, NCBP3, NCKAP1, NCOA7, NDST2, NDUFAB1, NDUFAF1, NDUFAF4, NDUFB3, NDUFB7, NDUFS7, NECTIN1, NFKB2, NIP7, NKAPD1, NKIRAS2,
NME1, NME2, NOB1, NOCT, NOG, NOL9, NOP10, NOSIP, NOTUM, NOXA1, NPTX1, NR6A1, NRIP3, NSA2, NSFL1C, NSL1, NUF2, NUP107, NUP54, NUP85, NUS1, NUTM1, NVL, NYAP1, ODAD1,
OGA, OSBP2, OTUB1, OTUD3, OXR1, OXTR, PABPC4, PAFAH1B3, PAFAH2, PAIP1, PAK4, PARL, PARP3, PAXIP1, PCBD2, PCBP2, PCDHGA11, PCSK7, PDAP1, PDE2A, PDE4A, PDE6D, PDIA6, PDK2, PDS5B,
PDZD9, PEMT, PEX1, PEX10, PEX13, PEX3, PFDN4, PFKFB3, PHAX, PHRF1, PIH1D2, PIK3R3, PIM1, PINK1, PKIA, PLEKHG2, PLEKHG4, PLEKHH3, PLEKHJ1, PLK2, PLXDC1, PML, PNO1, POC1B, POC1B-GALNT4,
POLG, POLR1A, POLR1F, POLR1G, POLR2A, POLR2L, POLR3E, POLR3F, POP7, POR, PPARD, PPM1F, PPM1J, PPM1L, PPP1R13L, PPP1R37, PPP1R3B, PPP2CB, PPP6R3, PRDM8, PRICKLE4, PRKAB2, PRKCI, PRKDC, PRMT1,
PRPF18, PRPF40A, PRPSAP1, PRRG2, PSIP1, PSMB7, PSMC2, PSMC3, PSMD11, PSMD3, PSMD6, PSME3, PSMG2, PSORS1C1, PTCD3, PTCH1, PTDSS1, PTK6, PTK7, PTMA, PTOV1, PUS10, QRICH1, R3HCC1, RAB11A,
RAB28, RAB2B, RAB3IL1, RAD52, RAF1, RAG1, RAPGEF1, RAPGEF3, RASD1, RBBP5, RBBP6, RBIS, RBM17, RBM28, RBM45, RBM48, RCL1, REG4, REPS1, REX1BD, REXO4, RFXANK, RGS5, RGS9, RHBDD1,
RHBDD3, RHOC, RHOT2, RIBC1, RIN1, RITA1, RNASE4, RNASEK, RNASEK-C17orf49, RNF130, RNF150, RNF214, RNF215, RNF216, ROBO1, RPA2, RPF1, RPL18, RPL19, RPL21, RPL22, RPL26L1, RPL38, RPLP0, RPN2,
RPP14, RPS14, RPS17, RPS18, RPS20, RPS29, RPS4X, RPS7, RRP1, RRP9, RSAD1, RUNX1, RWDD1, RWDD3, SACK1D, SACM1L, SAMD4B, SAR1B, SASH1, SAT1, SATB2, SCAI, SCAP, SCRN2, SDCBP2,
SEC14L1, SEC22B, SEC61B, SEH1L, SELENOW, SEMA3B, SEMA6B, SETD5, SF3A2, SF3A3, SGO2, SH2D6, SH3GL1, SIK2, SLBP, SLC12A9, SLC24A1, SLC33A2, SLC35E2B, SLC39A3, SLC39A8, SLC44A1, SLC4A1AP, SLC9A1, SLC9A7,
SLX9, SMARCC2, SMARCD1, SMARCD2, SMC1A, SMC3, SMG8, SMIM12, SMIM29, SMIM5, SNAPC4, SNRPD1, SNX18, SNX32, SOCS2, SOCS3, SOD2, SPATA17, SPATA20, SPECC1, SPHK1, SPHK2, SPINT2, SPOCD1, SREK1IP1,
SRI, SRRM3, SRRM5, SRXN1, SS18, SSNA1, ST13, ST3GAL2, ST7, STAG1, STK17A, STOML1, STX16, STX16-NPEPL1, STX18, STX3, SUDS3, SUFU, SUGCT, SUMO2, SUPT7L, SUPV3L1, SVIL, SYCE3, SYMPK,
SYN1, SYNM, SYVN1, TACO1, TADA3, TAF1C, TAFA2, TAP2, TAS1R1, TASOR, TATDN3, TBC1D19, TBC1D28, TBCK, TBL3, TCERG1, TCP11L2, TDRD7, TEX2, TFEB, TGFB1I1, TGS1, THBS1, THSD4, TIGD5,
TIMM10, TIMM29, TIMM44, TJP2, TJP3, TLCD1, TMBIM1, TMBIM6, TMEM106C, TMEM170A, TMEM201, TMEM222, TMEM242, TMEM41A, TMEM68, TMEM69, TNFAIP3, TNFRSF8, TOMM20L, TOMM22, TOP3B, TOR2A, TOX4, TP53, TPBG,
TRADD, TRAF6, TRAM1, TRDMT1, TRIM59, TRIP10, TRMT44, TRPC4AP, TSC1, TSEN54, TSFM, TSLIG3B, TSPAN4, TTC39A, TTLL12, TTLL7, TUBA4A, TUBB8, TYRO3, TYW5, U2AF2, UBB, UBC, UBE2B, UBE2I,
UBE3B, UBE3D, UBE4B, UBFD1, UBTF, UCHL3, UFD1, UFSP2, UIMC1, UPF2, UQCC6, UQCRC2, UQCRH, USHBP1, USP15, USP30, USPL1, UTP18, UTP3, VARS1, VARS2, VDAC2, VPS13D, VPS18, VPS36,
VPS37D, VPS4A, VPS51, VPS52, VPS72, VPS9D1, VRTN, VTI1A, VTI1B, WASF1, WASF2, WDR11, WDR24, WDR36, WDR38, WDR43, WDR70, WIZ, WNK1, WRAP53, XKR6, XPNPEP3, XPO6, YBEY, YIPF2,
YTHDF2, YY1AP1, ZBTB34, ZBTB4, ZCCHC4, ZDHHC2, ZDHHC6, ZER1, ZFPL1, ZFR, ZFTA, ZMIZ1, ZNF165, ZNF205, ZNF212, ZNF219, ZNF276, ZNF3, ZNF300, ZNF329, ZNF341, ZNF398, ZNF408, ZNF490, ZNF554,
ZNF576, ZNF614, ZNF628, ZNF629, ZNF76, ZNF839, ZRANB2

Transcription factor: SUMO1 (small ubiquitin like modifier 1)
